Organism: Danio rerio
Source: Gene Ontology annotations
Aspect: molecular function
Evidence codes: IBA biological aspect of ancestor

Genes annotated directly (1):
- slc6a14 (solute carrier family 6 member 14): enables, IBA

GO term: beta-alanine transmembrane transporter activity
Enables the transfer of beta-alanine from one side of a membrane to the other. Beta-alanine is 3-aminopropanoic acid.
Identifier: GO:0001761
Parent terms: is a neutral L-amino acid transmembrane transporter activity; is a carboxylic acid transmembrane transporter activity
